Disease: Cystic Fibrosis
Species: Homo sapiens
Database: Comparative Toxicogenomics Database
Identifier: MESH:D003550

Marker or mechanism genes (9):
- CFTR (CF transmembrane conductance regulator): PMID 11401894, 11786964, 16463024, 16763370, 1718974
- DCTN4 (dynactin subunit 4): PMID 22772370
- ENG (endoglin): PMID 30806029
- FCGR2A (Fc gamma receptor IIa): OMIM 219700
- SCNN1A (sodium channel epithelial 1 subunit alpha): PMID 15077107, 19462466
- SCNN1B (sodium channel epithelial 1 subunit beta): PMID 16207733, 16463024
- SCNN1G (sodium channel epithelial 1 subunit gamma): PMID 16463024
- TGFB1 (transforming growth factor beta 1): OMIM 219700
- TNFRSF1A (TNF receptor superfamily member 1A): PMID 16463024
